# PMC7136968-EMMM-12-e11466-s004.xlsx-GeneSets-Tumor Down - Breast Cancer Stroma - GSE26910

Organism: Homo sapiens
Source: Enrichr library Rummagene signatures
Set type: gene sets mined from supplementary tables of open-access papers
Resource: https://rummagene.com/

Labelled down (372):
ABCA6, ABCA8, ABCA9, ABCB5, ABI3BP, ABLIM1, ABLIM3, ACACB, ADAM33, ADAMTS1, ADAMTS15, ADAMTS3, ADAMTS8, ADAMTS9, ADCY4, ADCYAP1R1, ADD3, ADGRD1, ADGRF5, ADGRL4, ADH1A, ADH1B, ADH1C, ADM, AFAP1L1,
AIF1L, AKR1C1, AKR1C2, AKR1C3, AKR1C4, AMOTL2, ANGPT2, ANGPTL1, ANK2, ANKRD29, ANXA3, AOC3, AOX1, APOD, APOLD1, AQP1, ARHGAP26, ARHGAP29, ARHGAP6, ARHGEF15, ASPA, ASTN1, ATF3, BCHE, BCO2,
BDKRB2, BEND7, BMP2, BOC, BTNL9, CAB39L, CACHD1, CAND2, CAPN6, CARD10, CAV1, CAVIN2, CCDC178, CCL21, CCM2L, CCNL1, CD300LG, CD34, CD36, CDC42EP4, CDH5, CDKN1C, CDON, CELF2, CFAP69,
CFAP91, CFD, CHRDL1, CIRBP, CLDN5, CLEC3B, CLIC5, CNKSR2, CNKSR3, CNR1, CNTNAP3, CNTNAP3B, CNTNAP3C, COL6A6, COLGALT2, CREB5, CXCL1, CXCL12, CXCL2, CXCL3, CYTL1, CYYR1, DACH1, DCLK1, DEFB124,
DENND2A, DIPK2B, DLC1, DLK1, DNASE1L3, DOCK9, DST, DUSP6, EBF1, EBF2, EBF3, ECRG4, ECSCR, EDN1, EDNRB, EFEMP1, EGFR, EGR1, EHBP1, EIF1, EIF5, ELOVL7, EMCN, EMP1, ENPEP,
ENPP2, ENTREP1, EPAS1, ETS2, EXPH5, FABP4, FAM107A, FAM13A, FAM13C, FAM162B, FAM184A, FAM241A, FAM43A, FGD5, FHL1, FIGN, FILIP1, FLT1, FMO2, FOS, FOSB, FREM1, GABRE, GALNT16, GDF10,
GIMAP7, GIMAP8, GIPC2, GJA4, GPC3, GPIHBP1, GPM6A, GPR146, GPRC5B, GPX3, GRIA1, GRIA3, GRK5, HECTD1, HLF, HOXD10, HOXD3, HSPB8, HYAL1, IGSF10, IL33, IL6ST, ITGA6, ITGA7, ITGA9,
ITIH5, ITM2A, JAM2, JUN, JUND, KANK3, KCNB1, KLF11, KLF2, KLF4, KLF9, KLHL13, KLHL14, KLHL29, LAMA3, LDB2, LDB3, LEPR, LHFPL6, LHX6, LIFR, LNX1, LONRF2, LONRF3, LPL,
LRATD2, LRFN5, LRRFIP1, LRRN4CL, LYVE1, MAGI1, MAMDC2, MAOA, MATN2, MBNL2, MCF2L, MCOLN3, MEDAG, MEOX1, MEOX2, MET, MKLN1, MMRN1, MMRN2, MRTFB, MT-ND6, MYCT1, MYO5C, MYRIP, NAALAD2,
NAB1, NAMPT, NAP1L5, NEURL1B, NFIA, NFIB, NKTR, NMNAT2, NOSTRIN, NOVA1, NR2F2, NR4A1, NT5C2, OLFM1, OSR1, P2RY14, PALMD, PAMR1, PCDH9, PCOLCE2, PDE2A, PDE9A, PDK4, PEAR1, PECAM1,
PENK, PER1, PGAP1, PGM5, PIK3C2A, PIK3C2B, PKD1L2, PKHD1L1, PKP4, PLAGL1, PLCB1, PLCB4, PLD1, PLP1, PLPPR4, PODXL, POU6F1, PPL, PPP1R9A, PREX2, PRIMA1, PRKAA2, PRRG3, PRXL2A, PTGFR,
PTGS2, PTH2R, PTX3, RAB11FIP3, RALGAPA2, RAPGEF3, RASD1, RASSF9, RBP7, REEP1, RELN, RERGL, REV3L, RFX2, RGMA, RHOJ, RHOU, RIMKLB, RIPOR3, ROBO4, RUFY2, RUNDC3B, RUNX1T1, S100A10, S1PR1,
SASH1, SCAF4, SCARA5, SCN3A, SCN4B, SELP, SEMA3G, SEMA6A, SH3BGRL2, SHANK3, SHE, SLC35G2, SLC7A2, SLIT2, SLIT3, SMAD1, SNCAIP, SNTG2, SOCS2, SOCS3, SOX17, SOX7, SPRY1, SPRY2, SPTBN1,
SRPX, STAB2, STARD9, STEAP4, STOX2, SUN1, SVEP1, SYBU, SYNE3, SYNM, SYNPO2, TACR1, TAL1, TDRD6, TEK, TFF3, TFPI, TGFBR3, THBD, THRB, THSD7A, TIE1, TM4SF1, TMEM132C, TMEM260,
TMEM273, TMEM88, TMOD1, TMTC1, TNMD, TNXA, TNXB, TPPP, TPPP3, TRIM9, TRIO, TRMT9B, TRPM6, TSPAN7, VEGFD, VWCE, VWF, WIF1, WNT11, ZBTB16, ZDHHC14, ZFP36

Study: PMC7136968, GSE26910
